Organism: Mus musculus
Source: Rat Genome Database disease ontology annotations
Evidence codes: IAGP association of genotype and phenotype; ISO sequence orthology

Genes annotated directly (1):
- Foxj1 (forkhead box J1): IAGP from MouseDO; ISO from OMIM; ISO from ClinVar PMID:25741868

Disease: primary ciliary dyskinesia 43
A primary ciliary dyskinesia characterized by reduced generation of multiple motile cilia, onset of respiratory insufficiency soon after birth, recurrent upper and lower respiratory infections,variable infertility, and laterality defects in about half of patients that has material basis in heterozygous mutation in FOXJ1 on chromosome 17q25.1.
Identifier: DOID:0111856
Synonyms: CILD43; FOXJ1-RELATED DISORDER; primary ciliary dyskinesia 43 with or without situs inversus
Parent terms: is a autosomal dominant disease; is a primary ciliary dyskinesia
